# vestibular receptor cell development

Organism: Sus scrofa
Source: Gene Ontology annotations
Aspect: biological process
Evidence codes: IEA electronic annotation

The process whose specific outcome is the progression of a vestibular receptor cell over time, from its formation to the mature structure. Cell development does not include the steps involved in committing a cell to a specific fate.

Genes annotated directly (1):
- LOC100515559 (uncharacterized LOC100515559): involved in, IEA

Further genes annotated to more specific terms (1):
PLS1

Identifier: GO:0060118
Synonyms: vestibular hair cell development
Parent terms: is a inner ear receptor cell development; part of vestibular receptor cell differentiation
Child terms with annotated genes: vestibular receptor cell morphogenesis (1)
